chemoattractant activity
Homo sapiens, Gene Ontology annotations

Providing the environmental signal that initiates the directed movement of a motile cell or organism towards a higher concentration of that signal.

Identifier: GO:0042056
Parent terms: is a receptor ligand activity
Child terms with annotated genes: chemoattractant activity involved in axon guidance (2)
Aspect: molecular function
Evidence codes: IBA biological aspect of ancestor; IDA direct assay; IEA electronic annotation; IGI genetic interaction; IMP mutant phenotype; ISS sequence or structural similarity; NAS non-traceable author statement

Genes annotated directly (31):
- ALKBH1 (alkB homolog 1, histone H2A dioxygenase): enables, IEA
- APP (amyloid beta precursor protein): enables, IGI with UniProtKB:O88536 (results in movement of neutrophil; results in movement of microglial cell) PMID:11316806
- BMP4 (bone morphogenetic protein 4): enables, IDA PMID:12631064
- CCL15 (C-C motif chemokine ligand 15): enables, IDA PMID:15001559
- CCL16 (C-C motif chemokine ligand 16): enables, IDA PMID:15001559
- CCL2 (C-C motif chemokine ligand 2): enables, IDA (part of macrophage chemotaxis; occurs in extracellular region) PMID:25411203; ISS (part of chemokine (C-C motif) ligand 2 signaling pathway; occurs in artery)
- CCL3 (C-C motif chemokine ligand 3): enables, IDA PMID:10072545; IDA PMID:10660125; IDA PMID:10706735; IDA PMID:15001559
- CCL5 (C-C motif chemokine ligand 5): enables, IDA PMID:15001559
- COLEC10 (collectin subfamily member 10): enables, IDA PMID:28301481
- CX3CL1 (C-X3-C motif chemokine ligand 1): enables, IMP (occurs in extracellular region; occurs in cerebral cortex neuron; results in movement of microglial cell; part of cellular response to stress; occurs in extracellular region) PMID:10899174
- CXCL10 (C-X-C motif chemokine ligand 10): enables, IDA PMID:11157474
- CXCL17 (C-X-C motif chemokine ligand 17): enables, IDA (part of monocyte chemotaxis; occurs in extracellular region) PMID:25411203; IDA PMID:41167449
- DEFB104A (defensin beta 104A): enables, IDA (results in movement of monocyte) PMID:11481241
- FGF10 (fibroblast growth factor 10): enables, IDA PMID:17449030; IDA PMID:9740653; IBA; IEA
- FGF2 (fibroblast growth factor 2): enables, IDA (occurs in endothelial cell of umbilical vein; part of fibroblast growth factor receptor signaling pathway) PMID:18059339
- FGF7 (fibroblast growth factor 7): enables, IDA PMID:17449030
- FGF8 (fibroblast growth factor 8): enables, IEA
- GPNMB (glycoprotein nmb): enables, NAS PMID:20711474
- HGF (hepatocyte growth factor): enables, IDA PMID:21245381
- HMGB1 (high mobility group box 1): enables, ISS
- HMGB2 (high mobility group box 2): enables, IDA PMID:19811285
- LGALS3 (galectin 3): enables, IDA (occurs in mononuclear leukocyte; occurs in neutrophil; occurs in eosinophil; occurs in macrophage) PMID:10925302
- MIF (macrophage migration inhibitory factor): enables, IDA PMID:19602265
- NTF3 (neurotrophin 3): enables, IDA PMID:23027130
- PDGFB (platelet derived growth factor subunit B): enables, IDA PMID:21245381
- S100A4 (S100 calcium binding protein A4): enables, IDA (occurs in extracellular region) PMID:26654597
- SCG2 (secretogranin II): enables, IDA PMID:9473216; IBA
- VEGFA (vascular endothelial growth factor A): enables, IDA PMID:17082651; IDA (occurs in endothelial cell of umbilical vein; part of vascular endothelial growth factor receptor signaling pathway) PMID:18059339; IDA (occurs in endothelial cell of umbilical vein) PMID:18440775; IDA PMID:19275959; 4 more
- VEGFB (vascular endothelial growth factor B): enables, IDA PMID:19275959; IBA
- VEGFC (vascular endothelial growth factor C): enables, IDA PMID:19275959; IBA
- VEGFD (vascular endothelial growth factor D): enables, IDA PMID:19275959; IBA

Genes annotated directly: enables, IBA (9):
- DEFB130A (defensin beta 130A)
- DEFB114 (defensin beta 114)
- DEFB109B (defensin beta 109B)
- PGF (placental growth factor)
- DEFB133 (defensin beta 133 (pseudogene))
- DEFB103A (defensin beta 103A)
- DEFB110 (defensin beta 110)
- DEFB130B (defensin beta 130B)
- DEFB4A (defensin beta 4A)

Complexes and other annotated entities (2):
- Amyloid-beta protein 42 oligomeric complex: enables, IDA (part of microglial cell activation; part of positive regulation of microglial cell migration) PMID:28912710
- Vascular endothelial growth factor A complex: enables, IDA PMID:19275959

Further genes annotated to more specific terms (2):
- GDNF (glial cell derived neurotrophic factor)
- WNT5A (Wnt family member 5A)
